Organism: Homo sapiens
Source: Enrichr library Jensen COMPARTMENTS
Set type: proteins located in a subcellular compartment
Resource: http://compartments.jensenlab.org/

Genes (13):
- ADAM8 (ADAM metallopeptidase domain 8)
- ANXA11 (annexin A11)
- ANXA3 (annexin A3)
- CAMP (cathelicidin antimicrobial peptide)
- CLCN3 (Cl-/H+ antiporter 3)
- LTF (lactotransferrin)
- OLFM4 (olfactomedin 4)
- SNAP23 (synaptosome associated protein 23)
- STX3 (syntaxin 3)
- STX4 (syntaxin 4)
- STXBP2 (syntaxin binding protein 2)
- STXBP3 (syntaxin binding protein 3)
- VAMP1 (vesicle associated membrane protein 1)

Gene set: Specific granule
